# UDP-alpha-D-glucose metabolic process

Organism: Bos taurus
Source: Gene Ontology annotations
Aspect: biological process
Evidence codes: IBA biological aspect of ancestor; IEA electronic annotation; ISS sequence or structural similarity

The chemical reactions and pathways involving UDP-alpha-D-glucose, a substance composed of alpha-D-glucose in glycosidic linkage with uridine diphosphate.

Genes annotated directly (3):
- ENTPD5 (ectonucleoside triphosphate diphosphohydrolase 5 (inactive)): acts upstream of positive effect, ISS
- GALT (galactose-1-phosphate uridylyltransferase): involved in, IEA
- UGP2 (UDP-glucose pyrophosphorylase 2): involved in, IEA; IBA

Further genes annotated to more specific terms (2):
UGGT1, UGGT2

Identifier: GO:0006011
Synonyms: UDP-glucose metabolism
Parent terms: is a nucleotide-sugar metabolic process
Child terms with annotated genes: UDP-glucosylation (2)
